Organism: Homo sapiens
Source: Harmonizome dataset PFOCR Pathway Figure Associations 2023
Set type: pathway

Genes (7):
TAB2, MYD88, TLR2, TAB3, MTOR, TLR4, TRAF6

Set: PMC3159106__F3
TLRs crosstalk with the phosphoinositide 3-kinase (PI3K) signaling pathway (Pathway Figure Optical Character Recognition, )
Study: PMC3159106
Link: https://pfocr.wikipathways.org/figures/PMC3159106__F3.html
